# ribose phosphate metabolic process

Organism: Mus musculus
Source: Gene Ontology annotations
Aspect: biological process
Further genes annotated only to more specific terms: 335
Evidence codes: IBA biological aspect of ancestor

The chemical reactions and pathways involving ribose phosphate, any phosphorylated ribose sugar.

Genes annotated directly (2):
- Nudt14 (nudix hydrolase 14): involved in, IBA
- Nudt5 (nudix hydrolase 5): involved in, IBA

Identifier: GO:0019693
Synonyms: ribose phosphate metabolism
Parent terms: is a organophosphate metabolic process; is a carbohydrate derivative metabolic process
Child terms with annotated genes: ribonucleotide metabolic process (329); ribose phosphate biosynthetic process (176); 5-phosphoribose 1-diphosphate metabolic process (6)
